# PMC3958134-tx400402j Si 004.xlsx-PS down-Unnamed 11

Organism: Homo sapiens
Source: Enrichr library Rummagene signatures
Set type: gene sets mined from supplementary tables of open-access papers
Resource: https://rummagene.com/

Labelled down (250):
WNK3, SORD, ALG13, NUFIP2, MEF2A, CEP70, SLC9B2, YBEY, PTK2, DDX5, FGD4, NSUN7, LRCH3, TTC17, GLMP, IGSF21, ELK4, CHD2, SLC39A6, POGZ, SENP8, NSD1, YME1L1, GK5, WSB1,
TPCN2, STON1, CDKL3, ETV1, SEC62, SLAIN2, CCZ1, KATNBL1, RECK, SLC1A2, SGCB, FBN2, FRZB, LSAMP, RIMKLB, LRIG3, NGLY1, NKAPD1, ALG10B, WDR27, INTS6, NAV1, CCDC50, MAP3K2, FNDC3A,
ARID2, TBC1D15, TYW5, DDX25, CNOT4, PSTK, ZNF638, ENO2, TRIM32, SUZ12, BTBD8, DRAM2, SGK2, CCZ1B, PNISR, TRIM8, ZIC2, ZNF280C, RANBP17, BICD1, MEIOB, ZNF853, CIART, RGMB, SMAD2,
DDR1, CD99L2, DIDO1, RBM26, N4BP2L2, RAD54B, CDC14A, DHRSX, FNBP4, ZNF207, RBM25, SETD5, FAM3C, BCLAF1, RNF130, MPHOSPH9, TM9SF3, MEGF10, GLCCI1, PAPOLG, SERPING1, WAC, QTMAN, MTF2, AKT2,
ZNF382, LIPT1, CNTNAP2, CALML4, CENPC, L3MBTL1, ROR1, PLPP5, EZH1, TMTC1, EFNA2, DAB1, SEPSECS, PDCD5, ALG10, ASAH2, RPP30, PKD1L2, IFT74, SCAI, VWDE, EMSY, RSF1, ADAM23, UBN2,
PLCL2, RAB11FIP3, S100PBP, TTYH1, CRB2, PPP4R2, DPY19L1, RPL31, ANKRD50, GATAD2B, EFS, SFPQ, PDE10A, CIRBP, PHF20L1, ZXDC, SLC35G1, FBXL17, ZNF25, POU4F1, PRR5L, CD200, SREK1, TRPV1, RPL37,
ZNF569, RCBTB2, SNX25, METTL21A, MSS51, METTL22, TMEM218, EGLN3, OGA, AOX1, FZD8, DPY19L3, PCNX1, NTF3, MED6, ING5, TUT4, ZEB1, DOP1A, OPN1SW, FAM76B, ZNF24, USP47, MACF1, ZFHX4,
TMC7, RPAIN, TDRD3, EMP3, HNRNPH3, ZMYM2, FBXO9, SKP2, PGAP1, TASOR, BPTF, CD47, ADORA1, ZC3H6, ENAH, ADNP, STON1-GTF2A1L, ZNF235, PDLIM7, PHTF2, RPS15A, GPR19, FBXL20, SNX13, SAT2,
FAXDC2, ZSCAN18, LGALS3BP, ATAD5, IPO5, KLHL24, RAB2B, FGF9, SETDB1, LPAR1, ADGRV1, UGGT2, OLA1, RFX3, DSTYK, CENPV, PRRT2, GTF2H5, NBAS, CDH9, PABIR3, PDCD6, FAM20C, RBM4, PAFAH1B1,
WDR33, B4GALT4, CMTM5, MCF2L, PTPRZ1, SENP6, PPP2R5E, YPEL1, XTBD1, P3H4, RIT1, GRIA3, PRKACB, FAM135A, ZNF280D, MARVELD1, CAP2, CFAP97, ARHGAP44, AEBP2, PER2, NLGN1, SMAD4, KMT2A, TCF3

Study: PMC3958134
